Organism: Homo sapiens
Source: miEAA, miRTarBase mature

microRNAs (262):
hsa-miR-122-5p, hsa-miR-1224-3p, hsa-miR-1226-5p, hsa-miR-1227-5p, hsa-miR-1237-5p, hsa-miR-1249-5p, hsa-miR-1255a, hsa-miR-1255b-5p, hsa-miR-126-3p, hsa-miR-1260a, hsa-miR-1260b, hsa-miR-1264, hsa-miR-1273h-5p, hsa-miR-1285-3p, hsa-miR-1292-5p, hsa-miR-1295a, hsa-miR-132-5p, hsa-miR-140-3p, hsa-miR-149-3p, hsa-miR-1539, hsa-miR-15a-5p, hsa-miR-15b-5p, hsa-miR-16-5p, hsa-miR-181a-2-3p, hsa-miR-184,
hsa-miR-185-3p, hsa-miR-186-5p, hsa-miR-1908-5p, hsa-miR-193a-3p, hsa-miR-193b-3p, hsa-miR-194-3p, hsa-miR-195-5p, hsa-miR-205-3p, hsa-miR-214-3p, hsa-miR-219b-5p, hsa-miR-22-3p, hsa-miR-223-3p, hsa-miR-24-1-5p, hsa-miR-24-2-5p, hsa-miR-28-5p, hsa-miR-296-3p, hsa-miR-296-5p, hsa-miR-29b-2-5p, hsa-miR-3065-3p, hsa-miR-30a-5p, hsa-miR-30b-3p, hsa-miR-30b-5p, hsa-miR-30c-5p, hsa-miR-30d-5p, hsa-miR-30e-5p,
hsa-miR-3126-5p, hsa-miR-3133, hsa-miR-3135a, hsa-miR-3136-3p, hsa-miR-3139, hsa-miR-3148, hsa-miR-3154, hsa-miR-3155a, hsa-miR-3155b, hsa-miR-3173-3p, hsa-miR-3179, hsa-miR-3180, hsa-miR-3180-3p, hsa-miR-3187-3p, hsa-miR-3187-5p, hsa-miR-3189-3p, hsa-miR-3192-5p, hsa-miR-3196, hsa-miR-3199, hsa-miR-3202, hsa-miR-338-3p, hsa-miR-33a-5p, hsa-miR-33b-5p, hsa-miR-3611, hsa-miR-3612,
hsa-miR-3619-5p, hsa-miR-3661, hsa-miR-3664-3p, hsa-miR-3689a-3p, hsa-miR-3689b-3p, hsa-miR-3689c, hsa-miR-3689d, hsa-miR-383-3p, hsa-miR-3911, hsa-miR-3929, hsa-miR-3934-3p, hsa-miR-3937, hsa-miR-4260, hsa-miR-4264, hsa-miR-4267, hsa-miR-4270, hsa-miR-4271, hsa-miR-4285, hsa-miR-4302, hsa-miR-4434, hsa-miR-4435, hsa-miR-4436a, hsa-miR-4441, hsa-miR-4443, hsa-miR-4471,
hsa-miR-4475, hsa-miR-4476, hsa-miR-4478, hsa-miR-4481, hsa-miR-4488, hsa-miR-449b-3p, hsa-miR-4510, hsa-miR-4515, hsa-miR-4516, hsa-miR-4530, hsa-miR-4531, hsa-miR-4650-5p, hsa-miR-4663, hsa-miR-4668-5p, hsa-miR-4690-5p, hsa-miR-4691-3p, hsa-miR-4697-3p, hsa-miR-4697-5p, hsa-miR-4700-3p, hsa-miR-4701-5p, hsa-miR-4704-3p, hsa-miR-4706, hsa-miR-4711-5p, hsa-miR-4716-3p, hsa-miR-4722-5p,
hsa-miR-4723-5p, hsa-miR-4725-3p, hsa-miR-4728-5p, hsa-miR-4734, hsa-miR-4745-5p, hsa-miR-4747-5p, hsa-miR-4749-5p, hsa-miR-4755-3p, hsa-miR-4779, hsa-miR-4781-5p, hsa-miR-4796-3p, hsa-miR-4797-5p, hsa-miR-484, hsa-miR-485-5p, hsa-miR-493-3p, hsa-miR-5000-3p, hsa-miR-5008-5p, hsa-miR-504-3p, hsa-miR-513b-3p, hsa-miR-5186, hsa-miR-5187-5p, hsa-miR-5189-5p, hsa-miR-5195-5p, hsa-miR-5196-5p, hsa-miR-5197-3p,
hsa-miR-532-3p, hsa-miR-542-3p, hsa-miR-548ag, hsa-miR-548ai, hsa-miR-548ba, hsa-miR-548c-3p, hsa-miR-548s, hsa-miR-551b-5p, hsa-miR-5584-5p, hsa-miR-5693, hsa-miR-5698, hsa-miR-570-5p, hsa-miR-5700, hsa-miR-5703, hsa-miR-574-5p, hsa-miR-586, hsa-miR-588, hsa-miR-598-3p, hsa-miR-604, hsa-miR-6085, hsa-miR-612, hsa-miR-6127, hsa-miR-6129, hsa-miR-6130, hsa-miR-6133,
hsa-miR-6165, hsa-miR-619-5p, hsa-miR-625-5p, hsa-miR-626, hsa-miR-631, hsa-miR-647, hsa-miR-6499-3p, hsa-miR-650, hsa-miR-6506-5p, hsa-miR-6509-3p, hsa-miR-6512-3p, hsa-miR-6515-5p, hsa-miR-658, hsa-miR-663a, hsa-miR-665, hsa-miR-671-5p, hsa-miR-6720-5p, hsa-miR-6721-5p, hsa-miR-6724-5p, hsa-miR-6728-5p, hsa-miR-6731-5p, hsa-miR-6734-5p, hsa-miR-6754-5p, hsa-miR-6755-5p, hsa-miR-6757-5p,
hsa-miR-6760-5p, hsa-miR-6762-3p, hsa-miR-6773-5p, hsa-miR-6777-5p, hsa-miR-6778-3p, hsa-miR-6779-5p, hsa-miR-6780a-5p, hsa-miR-6780b-5p, hsa-miR-6781-5p, hsa-miR-6785-5p, hsa-miR-6786-3p, hsa-miR-6787-5p, hsa-miR-6791-3p, hsa-miR-6794-5p, hsa-miR-6797-5p, hsa-miR-6799-5p, hsa-miR-6813-5p, hsa-miR-6816-5p, hsa-miR-6820-5p, hsa-miR-6821-5p, hsa-miR-6823-5p, hsa-miR-6825-5p, hsa-miR-6828-5p, hsa-miR-6829-3p, hsa-miR-6829-5p,
hsa-miR-6834-5p, hsa-miR-6836-3p, hsa-miR-6846-3p, hsa-miR-6851-5p, hsa-miR-6853-5p, hsa-miR-6854-5p, hsa-miR-6860, hsa-miR-6870-5p, hsa-miR-6875-5p, hsa-miR-6876-5p, hsa-miR-6877-5p, hsa-miR-6882-3p, hsa-miR-6883-5p, hsa-miR-6884-5p, hsa-miR-6889-5p, hsa-miR-6890-3p, hsa-miR-6891-5p, hsa-miR-7-5p, hsa-miR-708-5p, hsa-miR-7106-5p, hsa-miR-7111-5p, hsa-miR-7155-3p, hsa-miR-7160-3p, hsa-miR-7160-5p, hsa-miR-7515,
hsa-miR-761, hsa-miR-765, hsa-miR-769-5p, hsa-miR-7847-3p, hsa-miR-7851-3p, hsa-miR-7977, hsa-miR-8052, hsa-miR-8059, hsa-miR-8085, hsa-miR-873-5p, hsa-miR-92b-5p, hsa-miR-9500

microRNA set: SLC7A5
